Organism: Homo sapiens
Source: Enrichr library Rare Diseases GeneRIF ARCHS4 Predictions
Set type: genes associated with a disease
Resource: https://www.ncbi.nlm.nih.gov/gene/about-generif

Genes (200):
ABCC1, ABL1, ACIN1, ACTR2, ADAR, AFF4, AKT1, ANAPC2, ANKRD52, AP2B1, AP3D1, APH1A, APLP2, ARF3, ARHGAP35, ARHGEF11, ARHGEF2, ATP13A3, ATXN1L, ATXN2L, ATXN7L3, B4GALT5, BAG6, BLTP2, CALR,
CANX, CARM1, CCAR2, CDC42BPB, CDC50A, CENPB, CHD4, CHMP4B, CHPF2, CIC, CLTC, CMTR1, CNOT1, CPSF7, CTDSP2, CTNNA1, DDB1, DDX17, DDX42, DENND5A, DHX38, DLST, DNAJC5, DVL3, DYNC1H1,
EEF2, EIF3B, EIF4G1, EIF4H, ERF, ETF1, FAM120A, FAM168A, FAM168B, FBXL19, FLII, FLNA, FOSL2, FUBP3, GANAB, GATAD2A, GCN1, GLYR1, GNB1, GPR107, GRINA, GTF3C1, HDGF, HDLBP, HIRA,
HNRNPL, HNRNPU, HNRNPUL1, HNRNPUL2, HNRNPUL2-BSCL2, HTT, HUWE1, HYOU1, IGF2R, ILF3, INCENP, INPPL1, INTS1, IPO7, ISY1-RAB43, KDM2A, KDM3B, KDM5C, KHSRP, LAMP1, LARP1, LASP1, LMNB1, LMNB2, LRRC59,
MAFG, MAPKAP1, MAPKAPK2, MINK1, MLEC, MOGS, MPRIP, MTPN, MYH9, MYO9B, NACC1, NCOR2, NDST1, NFE2L1, NOMO1, NOP9, NOTCH2, NUP153, OGFRL1, PACSIN2, PBX2, PFKFB3, PHRF1, PICALM, PIP5K1A,
PKM, PLCG1, PLEKHM2, POLR2A, PPP1R9B, PPP3R1, PRPF19, PRPF8, PRRC2A, PRRC2B, PTBP1, PTPN11, RAB35, RAD23B, RAPGEF1, RNF145, RNF169, SBF1, SBNO2, SCAF1, SDF4, SEC16A, SEC61A1, SELENON, SENP3,
SEPTIN9, SF1, SH3BP5L, SKI, SLC39A7, SMARCD1, SMG5, SP1, SREBF2, SRRM2, STRN, STRN4, SUPT6H, SZRD1, TAF15, TAOK2, TATDN2, TCF20, TFE3, TLN1, TM9SF3, TMEM127, TMEM63B, TPM4, TRAPPC10,
TRIM25, TRIM28, TRIO, TRIP12, TRRAP, TTYH3, U2AF2, UBE2Z, UBP1, UBQLN1, UBR4, UBTF, UPF1, USP12, WDR1, WDR26, WDR82, WNK1, YBX1, YKT6, YWHAG, ZC3H7B, ZDHHC5, ZFP91, ZNF592

Set: Neuroblastoma
